Organism: Caenorhabditis elegans
Source: WormEnrichr library Coexpression Predicted GO Biological Process 2018
Set type: genes predicted for the term from their co-expression with genes already linked to it

Genes (151):
abts-4, ace-1, acn-1, act-1, act-5, acy-3, aldo-1, alp-1, apm-1, aqp-7, asb-2, asg-2, atf-2, atf-4, atgp-1, bar-1, blmp-1, bre-1, C05C8.7, C14H10.3, C18B2.4, C18B2.5, C38H2.2, cal-1, cal-2,
cas-1, cex-2, chw-1, cpna-1, cri-2, deb-1, dhp-2, dpy-2, dpy-3, eef-1A.2, efn-2, egl-13, egl-15, egl-44, eps-8, exc-5, exc-7, F11E6.8, F13D11.3, F36F2.1, F43B10.1, F44A2.5, F54D1.6, fbp-1, flp-10,
ftt-2, fut-8, gas-1, gid-2, got-1.2, gpd-2, gpd-3, gsnl-1, gta-1, har-1, his-71, hlb-1, hyl-2, ikb-1, immt-1, K02G10.5, kgb-1, kin-2, lev-11, lin-1, lin-42, lon-1, lon-8, mab-31, mbl-1,
mdh-1, meic-1, mev-1, mig-6, mlc-1, mlc-2, mnr-1, mup-2, mxl-3, myrf-1, nduf-6, nekl-3, nex-1, nhl-1, nhr-3, nhx-4, nkb-3, oaz-1, pat-10, pat-12, pat-2, pat-4, pat-6, pbo-5, peb-1,
pfn-2, pfn-3, plpr-1, pmk-3, pxl-1, pyp-1, rab-1, rab-11.1, rab-5, rgl-1, rig-6, rpl-23A.1, rpl-31, rpl-9, rrc-1, sdha-1, sdhd-1, sdpn-1, serp-1.1, set-30, skr-3, sma-5, soc-2, sup-12, syx-2,
tax-6, tdo-2, tfg-1, tni-1, tnt-2, tnt-3, tpi-1, trak-1, tsp-14, unc-112, unc-115, unc-27, unc-52, unc-82, unc-83, unc-96, unc-97, unc-98, vab-19, vab-9, vha-20, W05B10.4, yap-1, ZC190.4, zip-9,
zipt-13

Set: muscle thin filament assembly (GO:0071689)
